Set: MP_DECREASED_FOLLICLE_STIMULATING_HORMONE_LEVEL
Species: Mus musculus
Database: MSigDB 2026.2.Mm, Mammalian Phenotype Ontology
Description: less than expected concentration of the hormone that, in females, stimulates the graafian follicles of the ovary and assists in follicular maturation and the secretion of estradiol; in the male it stimulates the epithelium of the seminiferous tubules and is partly responsible for spermatogenesis
Exact source: MP:0005130

Members (39):
Acvr2a, Amh, Ar, Cdk4, Cga, Chd7, Foxn1, Fshb, Gabrb1, Ggt1, Gnrh1, Gnrhr, Guf1, Inha, Insm1, Jund, Kiss1r, Lep, Lepr, Lhcgr, Lhx3, Lin28a, Nhlh2, Nos1, Npepps,
Ntrk2, Pitx2, Prl, Prokr2, Prop1, Sirt1, Six6, Sod1, Sox3, Stub1, Tac2, Tacr3, Usp26, Vip
